Disease: duodenum disease
Species: Homo sapiens
Database: Rat Genome Database disease ontology annotations
Description: An intestinal disease that is located in the duodenum.
Identifier: DOID:4072
Synonyms: duodenal disease; duodenal diseases; duodenum disorder
Parent terms: is a intestinal disease
Child terms with annotated genes: duodenal obstruction (8); peptic ulcer disease (96); Duodenal Neoplasms (2)
Evidence codes: ISO sequence orthology

Genes annotated directly (1):
- TRPA1 (transient receptor potential cation channel subfamily A member 1): treatment, ISO PMID:30381276

Further genes annotated to more specific terms (106):
EGF, CFTR, CNR1, FGFR2, PTGER1, IL1B, BAD, TRPV1, CLDN3, STAT3, STK11, HMOX1, FASLG, CYP2C19, ADM, TGFB1, PSMB9, MIR29A, CBLIF, CXCL8, MAPK1, MIR223, TFRC, NRG1, IGF1R,
BMP4, GSR, VEGFA, IL33, F11R, OXTR, EFEMP1, PTGS2, PSMC5, PTGS1, AGT, IL13, MMP13, CLDN4, IL27, ANGPT2, BCL2, IDUA, ACO1, PLA2G4A, SST, F13A1, IL23A, SETD5, GLYR1,
IAPP, VGF, SLC11A2, MYCN, FGF2, TNF, PSCA, MMP3, ADA, ALDH1A2, MMP9, EGR1, PTGES, CCL5, KCNA1, GATA6, FAS, VDR, AMER1, LEP, CAT, BCL2L1, MUC5AC, OXT, ANGPT1,
NOS2, GAST, KDM5C, COL18A1, APC, EGFR, MMP2, HPGD, PTGER2, FOXO4, IL5, CASP3, NOS3, HRH3, TJP1, FOS, IL25, EDN1, CCK, MUC6, TEK, MEN1, MED12, TIMP1, HLA-DRB1,
ALB, EPO, MAPK3, ABO, TFF1, GHRL
